positive regulation of glycoprotein biosynthetic process (GO:0010560)
Mus musculus, miEAA, GO Annotations indirect mature

microRNAs (29):
- mmu-miR-362-5p
- mmu-miR-329-3p
- mmu-miR-96-3p
- mmu-miR-346-3p
- mmu-miR-344e-3p
- mmu-miR-133a-3p
- mmu-miR-20a-5p
- mmu-miR-297a-5p
- mmu-miR-466l-5p
- mmu-miR-1a-3p
- mmu-miR-34b-5p
- mmu-miR-29a-3p
- mmu-miR-466i-3p
- mmu-miR-18a-5p
- mmu-miR-132-3p
- mmu-miR-26a-5p
- mmu-miR-29b-3p
- mmu-miR-590-3p
- mmu-miR-344d-3p
- mmu-miR-17-5p
- mmu-miR-466i-5p
- mmu-miR-494-3p
- mmu-miR-362-3p
- mmu-miR-466d-5p
- mmu-miR-15a-5p
- mmu-miR-410-3p
- mmu-miR-3065-5p
- mmu-miR-3090-5p
- mmu-miR-466k
